# P-type potassium:proton transporter activity

Organism: Homo sapiens
Source: Gene Ontology annotations
Aspect: molecular function
Evidence codes: EXP inferred from experiment; IBA biological aspect of ancestor; IDA direct assay; IEA electronic annotation; ISS sequence or structural similarity; TAS traceable author statement

Enables the transfer of a solute or solutes from one side of a membrane to the other according to the reaction: ATP + H2O + H+(in) + K+(out) = ADP + phosphate + H+(out) + K+(in).

Genes annotated directly (3):
- ATP12A (ATPase H+/K+ transporting non-gastric alpha2 subunit): enables, EXP PMID:11341842; EXP PMID:7485470; IDA PMID:8853415; IEA
- ATP4A (ATPase H+/K+ transporting subunit alpha): enables, TAS PMID:2160952; TAS; IEA; ISS; 1 more
- ATP4B (ATPase H+/K+ transporting subunit beta): enables, TAS PMID:1656976

Identifier: GO:0008900
Synonyms: hydrogen/potassium-exchanging ATPase activity; hydrogen:potassium exchanging ATPase activity; hydrogen:potassium-exchanging ATPase activity
Parent terms: is a P-type proton-exporting transporter activity; is a P-type potassium transmembrane transporter activity
